GO term: 3-methylbutanoyl-CoA dehydrogenase activity
Species: Caenorhabditis elegans
Database: Gene Ontology annotations
Description: Catalysis of the reaction: 3-methylbutanoyl-CoA + H+ + oxidized [electron-transfer flavoprotein] = 3-methyl-(2E)-butenoyl-CoA + reduced [electron-transfer flavoprotein].
Identifier: GO:0008470
Synonyms: isovaleryl-CoA dehydrogenase activity
Parent terms: is a short-chain fatty acyl-CoA dehydrogenase activity
Aspect: molecular function
Evidence codes: IBA biological aspect of ancestor; IEA electronic annotation

Genes annotated directly (2):
- ivd-1 (Isovaleryl-CoA dehydrogenase, mitochondrial): enables, IEA; IBA
- acdh-6 (putative acyl-CoA dehydrogenase 6): enables, IEA
